Organism: Mus musculus (genes given as human orthologs)
Source: Harmonizome dataset MPO Gene-Phenotype Associations
Set type: phenotype
Association: gene-phenotype associations from phenotyping studies of knockout mice
Measurement: association by various assays depending on phenotype

Genes (35):
IRS1 SLC4A5 WNK1 IGF1 ABCB10 DRD5 ASL NPPA ABCC9 RNLS NOS3 AGTR2 CTSA KCNK6 PRKG1 VDR PTGS2 ELN PDC DRD3 ZRANB2 FKBP1B DLL1 LRRK2 ADD2
HRAS TLR5 CACNB3 KCNN4 CD47 DRD2 THBS1 KRAS SLC2A8 NPR1

Gene list: increased systemic arterial diastolic blood pressure
abnormal increase in the pressure in the arteries between heart beats when the heart is relaxed (Mammalian Phenotype Ontology, MP_0006143)
Link: http://www.informatics.jax.org/searches/Phat.cgi?id=MP:0006143
